Organism: Homo sapiens
Source: Harmonizome dataset HMDB Metabolites of Enzymes
Set type: metabolite
Association: protein-metabolite associations by manual literature curation
Measurement: association by literature curation

Genes (34):
P4HB, SLC27A1, CPT1A, APOE, LIPE, LIPG, LIPC, PNLIP, APOA1, APOC3, APOB, CPT1B, CES1, CPT2, PLB1, APOA5, APOA4, DGAT2, PNPLA4, MTTP, PNPLA3, CEL, MGLL, CD36, MOGAT2,
CETP, LIPF, LIPA, MOGAT1, PNLIPRP1, LPL, MOGAT3, DGAT1, PNLIPRP2

Set: TG(18:1(9Z)/18:2(9Z,12Z)/18:3(6Z,9Z,12Z))
Link: http://www.hmdb.ca/metabolites/HMDB50007
